microRNA set: regulation of dendrite morphogenesis (GO:0048814)
Species: Homo sapiens
Database: miEAA, GO Annotations indirect mature

microRNAs (235):
hsa-let-7a-3p, hsa-let-7b-3p, hsa-let-7b-5p, hsa-let-7f-1-3p, hsa-let-7f-2-3p, hsa-miR-1-3p, hsa-miR-100-3p, hsa-miR-10a-5p, hsa-miR-1185-1-3p, hsa-miR-1185-2-3p, hsa-miR-122-5p, hsa-miR-1225-3p, hsa-miR-1225-5p, hsa-miR-124-3p, hsa-miR-1246, hsa-miR-1277-5p, hsa-miR-129-1-3p, hsa-miR-129-5p, hsa-miR-1291, hsa-miR-1295b-5p, hsa-miR-1296-5p, hsa-miR-1297, hsa-miR-135b-5p, hsa-miR-146a-3p, hsa-miR-155-5p,
hsa-miR-15a-5p, hsa-miR-15b-5p, hsa-miR-16-5p, hsa-miR-181a-5p, hsa-miR-181b-5p, hsa-miR-181c-5p, hsa-miR-181d-5p, hsa-miR-182-5p, hsa-miR-1827, hsa-miR-183-5p, hsa-miR-190a-3p, hsa-miR-1910-3p, hsa-miR-1910-5p, hsa-miR-1912-3p, hsa-miR-192-5p, hsa-miR-195-5p, hsa-miR-199a-5p, hsa-miR-19a-3p, hsa-miR-19b-3p, hsa-miR-203a-3p, hsa-miR-2114-3p, hsa-miR-214-3p, hsa-miR-215-5p, hsa-miR-218-5p, hsa-miR-222-3p,
hsa-miR-224-5p, hsa-miR-24-3p, hsa-miR-2467-3p, hsa-miR-25-3p, hsa-miR-26a-1-3p, hsa-miR-26a-5p, hsa-miR-26b-5p, hsa-miR-27a-3p, hsa-miR-29a-3p, hsa-miR-29a-5p, hsa-miR-29b-3p, hsa-miR-29c-3p, hsa-miR-300, hsa-miR-3065-3p, hsa-miR-30a-5p, hsa-miR-30c-1-3p, hsa-miR-30c-2-3p, hsa-miR-30c-5p, hsa-miR-3116, hsa-miR-3125, hsa-miR-3130-5p, hsa-miR-3150b-3p, hsa-miR-3160-3p, hsa-miR-3179, hsa-miR-3192-5p,
hsa-miR-3202, hsa-miR-324-5p, hsa-miR-335-3p, hsa-miR-335-5p, hsa-miR-33a-3p, hsa-miR-346, hsa-miR-34a-5p, hsa-miR-3606-3p, hsa-miR-361-3p, hsa-miR-3612, hsa-miR-3616-3p, hsa-miR-3620-3p, hsa-miR-3662, hsa-miR-3679-3p, hsa-miR-369-3p, hsa-miR-3714, hsa-miR-374a-5p, hsa-miR-374b-5p, hsa-miR-376a-5p, hsa-miR-376c-3p, hsa-miR-377-3p, hsa-miR-377-5p, hsa-miR-381-3p, hsa-miR-383-3p, hsa-miR-3916,
hsa-miR-3924, hsa-miR-3973, hsa-miR-409-3p, hsa-miR-409-5p, hsa-miR-410-3p, hsa-miR-423-5p, hsa-miR-425-5p, hsa-miR-4252, hsa-miR-4257, hsa-miR-4286, hsa-miR-4292, hsa-miR-4301, hsa-miR-4422, hsa-miR-4432, hsa-miR-4436b-3p, hsa-miR-4465, hsa-miR-4476, hsa-miR-4482-5p, hsa-miR-4487, hsa-miR-4533, hsa-miR-4539, hsa-miR-455-3p, hsa-miR-4632-5p, hsa-miR-4635, hsa-miR-4643,
hsa-miR-4666a-3p, hsa-miR-4691-3p, hsa-miR-4695-5p, hsa-miR-4710, hsa-miR-4714-5p, hsa-miR-4762-3p, hsa-miR-4784, hsa-miR-4786-3p, hsa-miR-4789-5p, hsa-miR-484, hsa-miR-495-3p, hsa-miR-499b-5p, hsa-miR-501-5p, hsa-miR-5011-5p, hsa-miR-5088-5p, hsa-miR-510-3p, hsa-miR-513a-3p, hsa-miR-513c-3p, hsa-miR-514b-5p, hsa-miR-5186, hsa-miR-520g-3p, hsa-miR-520h, hsa-miR-526b-5p, hsa-miR-548ac, hsa-miR-548ae-3p,
hsa-miR-548ah-3p, hsa-miR-548aj-3p, hsa-miR-548am-3p, hsa-miR-548ao-5p, hsa-miR-548aq-3p, hsa-miR-548ax, hsa-miR-548bb-3p, hsa-miR-548c-3p, hsa-miR-548d-3p, hsa-miR-548h-3p, hsa-miR-548j-3p, hsa-miR-548x-3p, hsa-miR-548z, hsa-miR-550b-2-5p, hsa-miR-552-5p, hsa-miR-558, hsa-miR-5585-5p, hsa-miR-5681a, hsa-miR-5683, hsa-miR-5688, hsa-miR-5692a, hsa-miR-5692b, hsa-miR-5692c, hsa-miR-5694, hsa-miR-5695,
hsa-miR-5697, hsa-miR-577, hsa-miR-581, hsa-miR-590-3p, hsa-miR-605-3p, hsa-miR-6083, hsa-miR-6086, hsa-miR-616-5p, hsa-miR-617, hsa-miR-633, hsa-miR-6499-3p, hsa-miR-650, hsa-miR-6504-3p, hsa-miR-6507-5p, hsa-miR-6511a-5p, hsa-miR-6516-5p, hsa-miR-656-3p, hsa-miR-665, hsa-miR-6731-5p, hsa-miR-6732-3p, hsa-miR-6735-5p, hsa-miR-6775-3p, hsa-miR-6777-3p, hsa-miR-6787-3p, hsa-miR-6788-5p,
hsa-miR-6791-5p, hsa-miR-6802-3p, hsa-miR-6807-5p, hsa-miR-6823-3p, hsa-miR-6835-3p, hsa-miR-6847-5p, hsa-miR-6859-5p, hsa-miR-6865-3p, hsa-miR-6873-5p, hsa-miR-6876-5p, hsa-miR-6878-5p, hsa-miR-6879-5p, hsa-miR-7-1-3p, hsa-miR-7-2-3p, hsa-miR-744-5p, hsa-miR-769-5p, hsa-miR-7843-3p, hsa-miR-7843-5p, hsa-miR-7844-5p, hsa-miR-7849-3p, hsa-miR-7855-5p, hsa-miR-7977, hsa-miR-8064, hsa-miR-8084, hsa-miR-8085,
hsa-miR-8485, hsa-miR-877-3p, hsa-miR-9-5p, hsa-miR-92a-3p, hsa-miR-93-3p, hsa-miR-942-5p, hsa-miR-944, hsa-miR-96-5p, hsa-miR-98-3p, hsa-miR-99b-3p
